Organism: Candida parapsilosis CDC317
Source: Gene Ontology annotations
Aspect: biological process
Evidence codes: IEA electronic annotation

Genes annotated directly: acts upstream of or within, IEA (6):
- BCY1 (cAMP-dependent protein kinase regulatory subunit)
- CDC5 (polo kinase)
- CPAR2_103760 (serine/threonine protein kinase)
- CPAR2_702230 (Ran guanyl-nucleotide exchange factor)
- RNA1 (GTPase-activating protein)
- TPK2 (cAMP-dependent protein kinase catalytic subunit)

GO term: positive regulation of protein export from nucleus
Any process that activates or increases the frequency, rate or extent of directed movement of proteins from the nucleus into the cytoplasm.
Identifier: GO:0046827
Synonyms: positive regulation of protein export from cell nucleus; positive regulation of protein export out of nucleus; positive regulation of protein transport from nucleus to cytoplasm; positive regulation of protein-nucleus export; up regulation of protein export from nucleus; up-regulation of protein export from nucleus
Parent terms: is a positive regulation of nucleocytoplasmic transport; is a regulation of protein export from nucleus; is a positive regulation of intracellular protein transport
Regulates: positively regulates protein export from nucleus
